# ZNF567 (zinc finger protein 567)

Organism: Homo sapiens
Source: ChEA3 tissue library, endocrine glands
Content: genes co-expressed with the factor in samples of this tissue

Co-expressed genes (300):
CCDC62, RP11-551L14.4, PLA2G2C, FFAR4, PSMD10, DPF1, RP11-26H16.1, RPS7P3, GAPDHP67, CRIPTO3, ZFP42, VPREB3, CTD-2248H3.1, UBE2L5, BNIP3P37, CALM2P1, PIN4P1, GNGT1, PLAC1, CTD-3105H18.18, RP11-709P2.1, RP11-231P20.6, CTD-2036J7.1, RP5-1118D24.2, RPL31P1,
TPI1P3, RP11-62E14.2, PTS, TIMM17BP1, HMGN2P25, RP11-229M1.2, RP11-112N19.2, PBDC1, TPT1P7, RPL21P40, CGAS, ATP5F1AP1, RP11-313J2.1, RP11-69L16.3, GABRA4, GAPDHP25, RPL22P11, RP11-497K15.1, RPL7P12, RP3-522P13.1, IFT56, RP11-140L24.3, MTND2P2, ZNF20, CTD-2046J7.1,
RP11-266I3.1, AC007041.2, AC093698.1, RP11-555K12.1, RPL7P60, MMS22L, RP11-796G6.1, AC243756.1, RP4-612B18.1, CTD-2290C23.2, RP11-543B16.2, RPL29P2, RPL10P5, C8orf44, RPL3P9, GRK7, RP11-690D19.1, MTND1P22, FAM9B, RPL35AP31, RP11-176H8.1, RPL21P111, PSAT1P1, RPS23P1, BRDT,
ESR2, NPM1P30, MFSD1P1, EIF4A1P6, RP11-496H15.2, RP11-524O24.2, RP11-392P7.1, AC104308.2, RPL5P7, DCAF4L1, RP11-244J10.1, NPHP1, RPL6P30, CHCHD2P3, AC004158.1, RP11-809N15.3, CTC-448F2.3, RP11-274M17.1, AC012065.5, AC125238.2, TYRO3, SEC14L1P1, PNLIPP1, RPL21P4, ADGRG7,
SDHD, VENTXP4, CYP2B7P, TCEA3, DZANK1, RPL36AP13, ANKS4B, RP11-624D20.1, KRT18P29, RP11-16E18.1, RPL34P34, RP11-106M7.4, RP11-334E6.2, RP11-159F24.2, RP13-580B18.1, RP11-464D20.2, RP11-366M4.1, RPL7P13, HDIP1, ZIK1P1, LRRC74B, COX6A1P3, CTD-2061E19.1, LDHC, RPL17P41,
NPM1P5, RP3-405J10.2, RP11-706O15.8, COX7A2, SCTR, EIF4A1P5, AC079776.4, RPL7AP71, RP11-170M17.2, AL590762.6, DNAJC12, CTB-152G17.4, RP3-334F4.2, AC005229.7, CTD-2090I13.3, RP1-146I3.1, BRAFP1, EEF1GP5, CFHR1, AKR7L, PLPP7, AC092798.2, KRT18P58, RP11-195F19.29, RP11-710E1.1,
FNTAP1, RPL35P5, GRAMD4P3, RPS27P15, RP11-318G8.2, POLD2P1, RPS7P8, HMGN2P24, RP11-402P6.3, RP11-402P6.4, PCDHB9, RPL19P18, NPM1P28, AC097713.5, RP11-151H2.3, DUX4L16, CATSPERG, TMEFF2, RP11-439A17.5, CTD-2161E19.1, MTF2, CHCHD3P3, RPS4XP15, RP5-859M6.1, COX6CP7,
SUMO2P10, RP11-276H19.4, RPL35AP19, OR10R1P, EIF4A1P8, AC098592.6, CYB5AP4, HMGB3P19, ELOCP32, BIRC8, NDUFA3P6, RP11-701B6.1, PCGF1, BLM, BORCS8P1, EIF5P2, PIGPP3, SF3B5, RP11-22B10.3, MYL6P4, HSPA8P15, RP11-548N1.1, CTD-2530H12.5, RPL35P8, PPIAP30,
RP11-19J5.1, RPS24P1, OR52R1, CTD-2213F21.1, RP13-225O21.5, RP11-591L14.1, PRELID3BP11, RP11-355K23B.1, CTA-714B7.4, PRDX2P2, AC024082.3, RP11-10D7.5, AC017078.1, RP11-174E22.2, RP11-925D8.1, RPS3AP52, CTA-268H5.9, STRC, RPL6P2, TADA1, U2AF1L4, RPL23AP61, RPL30P13, CTD-2562G15.2, RP11-322E11.1,
NYAP2, ATP5F1CP1, RP11-32P22.1, RP11-316K19.3, RPL21P106, SHISAL2B, RPS24P18, CTD-2555K7.1, RP11-255I10.1, RP11-29O6.2, RP13-235E23.1, RP11-118F2.2, TSLIG2, RP1-13D10.5, RP11-446E24.4, NDUFA12, RPL21P9, LA16C-349E11.1, RARRES2P11, RPA4, RP11-248E9.7, HNRNPA1P18, ATOX1, KNOP1P4, RP11-750I4.2,
CTB-180A7.8, MRPS21P6, USP29, RPS3AP35, ARHGAP42P1, RP11-708H21.1, GTF2F2P1, GPS2P1, RPL31P41, AC079305.5, PHB1P11, RPS26P2, HMGN1P4, RHBDL2, RP1-228P16.1, TATDN2P1, ATP5MGL, RP11-555H23.1, RP11-791G16.4, RP1-253B10.1, RP11-597D13.7, NDUFB4P3, HNRNPA1P52, RPS5P3, PTPN20CP,
C1orf56, HUS1B, NDUFB1P2, RP11-155G14.1, ATP1B3P1, RP11-52B19.1, PRELID3BP6, RP11-471L13.3, MORF4L1P5, MTND5P17, NPM1P38, AC007563.4, TAF1L, GARIN2, RP11-114F3.2, AC090602.2, HMGN2P11, RP11-172C16.4, CTD-2538A21.1, AC097523.1, AC004980.9, RPS4XP20, CATSPER2P1, RP11-429P3.2, RP11-40H20.5
